Relations of Homo sapiens GSTM2 in curated interaction databases, through Pathway Commons

GSTM2 interacts with AIMP2 (BioGRID) [PMID 35546148]; ASXL2 (BioGRID) [PMID 36180891]; ASXL3 (BioGRID) [PMID 36180891]; GSTM1 (BioGRID/HPRD) [PMID 6500576, 12192076, 33961781]; GSTM3 (BIND/IntAct/BioGRID/HPRD) [PMID 1530570, 26186194, 28514442, 33961781]; GSTM4 (IntAct/BioGRID) [PMID 26186194, 28514442, 33961781]; GSTM5 (IntAct/BioGRID) [PMID 26186194, 28514442, 32296183, 33961781]; HEXIM1 (BioGRID) [PMID 29845934]; KAT6A (BioGRID) [PMID 36180891]; KCTD15 (BioGRID) [PMID 29665387]; LRRK2 (IntAct) [PMID 31046837]; NLRP7 (BioGRID) [PMID 33838681]; POLR2F (BioGRID) [PMID 33961781]; PRKN (BioGRID) [PMID 35256949]; PTEN (BioGRID) [PMID 26561776]; RECQL4 (BioGRID) [PMID 29229926]; RIGI (BioGRID) [PMID 32513696]; SNCA (BioGRID) [PMID 36634849]; TRIM67 (BioGRID) [PMID 36215168].